Disease: orthostatic hypotension 2
Species: Homo sapiens
Database: GenCC gene-disease validity submissions
Identifier: MONDO:0020751

Genes (1):
- CYB561 (cytochrome b561): limited (autosomal recessive, Ambry Genetics)
